Organism: Homo sapiens
Source: Enrichr library InterPro Domains 2019
Set type: genes whose proteins contain a domain or belong to a family
Resource: https://www.ebi.ac.uk/interpro/

Genes (9):
- ATL2 (atlastin GTPase 2)
- ATL3 (atlastin GTPase 3)
- GBP1 (guanylate binding protein 1)
- GBP2 (guanylate binding protein 2)
- GBP3 (guanylate binding protein 3)
- GBP4 (guanylate binding protein 4)
- GBP5 (guanylate binding protein 5)
- GBP6 (guanylate binding protein family member 6)
- GBP7 (guanylate binding protein 7)

Gene set: Guanylate-binding protein/Atlastin, C-terminal
